Transcription factor: Ube2k (ubiquitin-conjugating enzyme E2K)
Species: Mus musculus
Database: TFLink, small-scale evidence

Targets (1):
- Nfe2l2 (nuclear factor, erythroid derived 2, like 2): inferred by curator [TRRUST]; PMID 23441843, 29087512
